positive regulation of epidermis development
Gallus gallus, Gene Ontology annotations

Any process that activates or increases the frequency, rate or extent of epidermis development.

Identifier: GO:0045684
Synonyms: positive regulation of epidermal development; up regulation of epidermis development; up-regulation of epidermis development; upregulation of epidermis development
Parent terms: is a regulation of epidermis development; is a positive regulation of developmental process
Regulates: positively regulates epidermis development
Child terms with annotated genes: positive regulation of epidermal cell differentiation (15)
Aspect: biological process
Evidence codes: IEA electronic annotation

Genes annotated directly (1):
- TMEM79 (transmembrane protein 79): involved in, IEA

Further genes annotated to more specific terms (15):
BMP4, VDR, NME2, ETV4, PKP1, NUMA1, SFRP4, PRKCH, KDF1, MED1, MACROH2A2, NCOA3, SFN, COPS3, DSP
